Organism: Homo sapiens
Source: Enrichr library GO Biological Process 2026
Set type: genes annotated to a Gene Ontology biological process
Resource: http://www.geneontology.org/

Genes (16):
- STX1A (syntaxin 1A)
- RAB15 (RAB15, member RAS oncogene family)
- RAB3D (RAB3D, member RAS oncogene family)
- RAB3A (RAB3A, member RAS oncogene family)
- UNC13D (unc-13 homolog D)
- DOC2A (double C2 domain alpha)
- KCNB1 (potassium voltage-gated channel subfamily B member 1)
- DOC2B (double C2 domain beta)
- SYT4 (synaptotagmin 4)
- RAB27A (RAB27A, member RAS oncogene family)
- RPH3AL (rabphilin 3A like (without C2 domains))
- SYT10 (synaptotagmin 10)
- RPH3A (rabphilin 3A)
- SCAMP5 (secretory carrier membrane protein 5)
- NLGN1 (neuroligin 1)
- SLC4A8 (solute carrier family 4 member 8)

Gene set: Positive Regulation of Regulated Secretory Pathway (GO:1903307)
